Organism: Rattus norvegicus
Source: Gene Ontology annotations
Aspect: cellular component
Evidence codes: IBA biological aspect of ancestor; ISO sequence orthology; ISS sequence or structural similarity

Genes annotated directly (4):
- Cntfr: part of, ISS; IBA; ISO
- Il6r (interleukin 6 receptor): part of, ISO
- Il6st (interleukin 6 cytokine family signal transducer): part of, ISS; ISO
- Lifr (LIF receptor subunit alpha): part of, ISS; ISO

GO term: ciliary neurotrophic factor receptor complex
A protein complex that acts as a receptor for the cytokine ciliary neurotrophic factor (CNTF). In humans the receptor complex is a hexamer composed of two molecules each of CNTF and CNTFR and one molecule each of gp130 and LIFR.
Identifier: GO:0070110
Parent terms: is a plasma membrane signaling receptor complex
